Organism: Homo sapiens
Source: Enrichr library InterPro Domains 2019
Set type: genes whose proteins contain a domain or belong to a family
Resource: https://www.ebi.ac.uk/interpro/

Genes (11):
TCEA1 TCEA3 ELOA3P ELOA3DP TCEA2 PPP1R10 ELOA MED26 ELOA3BP TCEANC2 ELOA2

Gene set: Transcription elongation factor, TFIIS/CRSP70, N-terminal, sub-type
